Viral Acute Myocarditis
Homo sapiens, miEAA, miRPathDB WikiPathways mature

microRNAs (78):
hsa-miR-503-3p hsa-miR-19a-3p hsa-miR-125b-5p hsa-miR-6874-5p hsa-miR-194-5p hsa-miR-4776-5p hsa-miR-4720-5p hsa-miR-451a hsa-miR-155-5p hsa-miR-132-3p hsa-miR-34b-3p hsa-miR-891b hsa-miR-21-3p hsa-miR-143-3p hsa-miR-4643 hsa-miR-21-5p hsa-miR-542-3p hsa-miR-371b-3p hsa-miR-6824-3p hsa-let-7a-5p hsa-miR-133b hsa-miR-224-5p hsa-miR-15b-5p hsa-miR-148a-3p hsa-miR-26a-5p
hsa-miR-34a-3p hsa-miR-744-5p hsa-miR-885-5p hsa-miR-34c-5p hsa-miR-3619-3p hsa-miR-4799-3p hsa-miR-550a-3p hsa-miR-6770-3p hsa-miR-487a-3p hsa-miR-125a-5p hsa-miR-668-3p hsa-miR-3973 hsa-miR-184 hsa-miR-204-5p hsa-miR-200b-3p hsa-miR-33b-5p hsa-miR-30a-5p hsa-miR-196b-5p hsa-miR-422a hsa-miR-139-5p hsa-miR-29a-3p hsa-miR-26b-5p hsa-miR-9-5p hsa-miR-6802-5p hsa-miR-29b-3p
hsa-miR-365a-3p hsa-miR-323b-3p hsa-miR-708-5p hsa-miR-582-5p hsa-miR-1295a hsa-miR-326 hsa-miR-5588-5p hsa-miR-29b-1-5p hsa-miR-2861 hsa-miR-6735-3p hsa-miR-223-3p hsa-miR-6764-3p hsa-let-7c-5p hsa-miR-409-3p hsa-miR-448 hsa-miR-9-3p hsa-miR-494-3p hsa-miR-6762-3p hsa-miR-126-3p hsa-miR-106b-5p hsa-miR-138-5p hsa-miR-206 hsa-miR-96-5p hsa-miR-4691-3p hsa-miR-146a-5p
hsa-miR-106a-5p hsa-miR-34a-5p hsa-miR-203a-3p
